GO term: parathyroid hormone receptor activity
Species: Sus scrofa
Database: Gene Ontology annotations
Description: Combining with parathyroid hormone to initiate a change in cell activity.
Identifier: GO:0004991
Parent terms: is a G protein-coupled receptor activity
Aspect: molecular function
Evidence codes: IBA biological aspect of ancestor; IEA electronic annotation; ISS sequence or structural similarity

Genes annotated directly (2):
- PTH1R (parathyroid hormone 1 receptor): enables, IEA; ISS
- PTH2R (parathyroid hormone 2 receptor): enables, IBA
